# CYCLOFENIL

Organism: Homo sapiens
Source: DGIdb

Targets (4):
- ESR1 (estrogen receptor 1): modulator; ChEMBL, TTD
- ESR2 (estrogen receptor 2): modulator; ChEMBL
- HSPB1 (heat shock protein family B (small) member 1): DTC
- NFE2L2 (NFE2 like bZIP transcription factor 2): DTC
